Set: Phytosphingosine-1-P
Species: Homo sapiens
Database: Harmonizome dataset HMDB Metabolites of Enzymes
Link: http://www.hmdb.ca/metabolites/HMDB12280
Set type: metabolite
Association: protein-metabolite associations by manual literature curation
Measurement: association by literature curation

Genes (39):
PIGG, B3GALT5, PLEKHA8, GBA2, PIGX, PIGO, NPC2, PIGA, CD1C, PIGZ, PIGH, GM2A, GLTPD2, PIGN, GLTP, GPAA1, PIGV, PIGL, B3GNT5, PIGM, PIGS, PIGF, PIGY, CD1A, PIGU,
PIGC, CD1B, GBGT1, PIGK, CPTP, PIGW, PLEKHA8P1, LBP, CD1E, PIGQ, PIGB, CD1D, PIGP, PIGT
